bilateral parasagittal parieto-occipital polymicrogyria
Rattus norvegicus, Alliance of Genome Resources disease annotations

A polymicrogyria that is characterized by bilateral malformation of cortical development, centered around the parasagittal and mesial aspects of the parietooccipital cortex and that has material basis in homozygous mutation in the FIG4 gene on chromosome 6q21.

Identifier: DOID:0080923
Synonyms: BTOP; Polymicrogyria, Bilateral Occipital; POLYMICROGYRIA, BILATERAL TEMPOROOCCIPITAL
Parent terms: is a autosomal recessive disease; is a polymicrogyria
Evidence codes: IEA electronic annotation

Associated genes (1):
- Fig4 (FIG4 phosphoinositide 5-phosphatase): implicated via orthology, IEA based on FIG4 (Hsa), FIG4 (Sce)
